Organism: Homo sapiens
Source: Enrichr library PFOCR Pathways 2023
Set type: genes read from a pathway figure of a published paper
Resource: https://pfocr.wikipathways.org/

Genes (10):
APC, IL17A, RORA, IL6R, STAT3, IL21, IL17F, IL22B, IL22, JAK2

Set: PMC7547786 F1
Study: PMC7547786
